Organism: Homo sapiens
Source: TFLink, small-scale evidence

Targets (1):
- HOXA10 (homeobox A10): inferred by curator [TRRUST]; PMID 16049025, 29087512

Transcription factor: GZF1 (GDNF inducible zinc finger protein 1)
